GO term: nucleotide-excision repair factor 1 complex
Species: Xenopus tropicalis
Database: Gene Ontology annotations
Description: One of several protein complexes involved in nucleotide-excision repair; possesses DNA damage recognition and endodeoxynuclease activities. In S. cerevisiae, it is composed of Rad1p, Rad10p, and Rad14p; in human the subunits are ERCC4/XPF, ERCC1 and XPA, respectively.
Identifier: GO:0000110
Synonyms: NEF1 complex; XPA-ERCC1-ERCC4 complex
Parent terms: is a nucleotide-excision repair complex
Aspect: cellular component
Evidence codes: IBA biological aspect of ancestor

Genes annotated directly (3):
- ercc1 (excision repair cross-complementation group 1): part of, IBA
- ercc4 (excision repair cross-complementation group 4): part of, IBA
- xpa (xeroderma pigmentosum, complementation group A): part of, IBA
